microRNA set: CCL16
Species: Homo sapiens
Database: miEAA, NPInter mature

microRNAs (18):
- hsa-miR-1248
- hsa-miR-134-5p
- hsa-miR-2115-3p
- hsa-miR-299-3p
- hsa-miR-30a-3p
- hsa-miR-30b-3p
- hsa-miR-30c-1-3p
- hsa-miR-30d-3p
- hsa-miR-30e-3p
- hsa-miR-3118
- hsa-miR-3158-3p
- hsa-miR-3183
- hsa-miR-335-3p
- hsa-miR-4273
- hsa-miR-632
- hsa-miR-664a-3p
- hsa-miR-892b
- hsa-miR-942-5p
